# RHBDD1

Organism: Homo sapiens
Source: miEAA, miRTarBase mature

microRNAs (33):
- hsa-miR-3197
- hsa-miR-1324
- hsa-miR-3160-3p
- hsa-miR-6765-5p
- hsa-miR-543
- hsa-miR-1343-5p
- hsa-miR-6763-5p
- hsa-miR-3195
- hsa-miR-6825-5p
- hsa-miR-2110
- hsa-miR-218-5p
- hsa-miR-302a-5p
- hsa-miR-29b-3p
- hsa-miR-29a-3p
- hsa-miR-3150a-3p
- hsa-miR-4733-3p
- hsa-miR-6810-5p
- hsa-miR-450a-2-3p
- hsa-miR-29c-3p
- hsa-miR-5093
- hsa-miR-4665-3p
- hsa-miR-8085
- hsa-miR-532-5p
- hsa-miR-6857-5p
- hsa-miR-3175
- hsa-miR-1197
- hsa-miR-4649-3p
- hsa-miR-939-5p
- hsa-miR-92a-1-5p
- hsa-miR-6731-5p
- hsa-miR-7160-5p
- hsa-miR-33a-5p
- hsa-miR-5192
